Organism: Aspergillus nidulans FGSC A4
Source: Gene Ontology annotations
Aspect: molecular function
Evidence codes: IBA biological aspect of ancestor; IEA electronic annotation

Genes annotated directly (3):
- ANIA_01013 (ribosomal 60S subunit protein L5): enables, IEA
- ANIA_10055 (ribosome biogenesis protein BRX1): enables, IEA
- ANIA_10943 (ribosome biogenesis protein NOP53): enables, IBA

GO term: 5S rRNA binding
Binding to a 5S ribosomal RNA, the smallest RNA constituent of a ribosome.
Identifier: GO:0008097
Parent terms: is a rRNA binding
